abnormal digestive system development
Mus musculus, Mouse Genome Informatics, Mammalian Phenotype annotations of single-gene genotypes

abnormal formation of the organ system that converts ingested food to nutrients and energy

Identifier: MP:0003119
Parent terms: is a abnormal digestive system morphology
Child terms with annotated genes: abnormal foregut morphology (31); persistent cloaca (2); abnormal esophagus development (6); abnormal hindgut morphology (11); abnormal tailgut morphology (4); abnormal midgut morphology (7); abnormal intestine development (12)

Genes whose perturbation gives this phenotype (24):
- Vangl2 (VANGL planar cell polarity 2): Vangl2<Lp>/Vangl2<Lp> PMID:14039372
- Pitx2 (paired-like homeodomain transcription factor 2): Pitx2<tm1Kki>/Pitx2<tm1Kki> PMID:10572050; Pitx2<tm1Jfm>/Pitx2<tm1Jfm> PMID:10499585; Pitx2<tm1Jfm>/Pitx2<tm2Jfm> PMID:11493526; 2 more
- Crb2 (crumbs family member 2): Crb2<tm1Vlcg>/Crb2<tm1Vlcg> PMID:22072575
- Cyp26a1 (cytochrome P450, family 26, subfamily a, polypeptide 1): Cyp26a1<tm1.1Hmd>/Cyp26a1<tm1.1Hmd> PMID:11157777; Cyp26a1<tm1.1Ptk>/Cyp26a1<tm1.1Ptk> PMID:11157778
- Fam20b (FAM20B, glycosaminoglycan xylosylkinase): Fam20b<Gt(GST_4283_D8)Lex>/Fam20b<Gt(GST_4283_D8)Lex> PMID:22732358
- Rapgef2 (Rap guanine nucleotide exchange factor (GEF) 2): Rapgef2<tm1.2Hous>/Rapgef2<tm1.2Hous> PMID:20595512
- gpg3: gpg3/gpg3 PMID:19235720
- Foxp4 (forkhead box P4): Foxp4<tm1Eem>/Foxp4<tm1Eem> PMID:15361625
- Wnt5a (WNT family member 5A): Wnt5a<tm1Amc>/Wnt5a<tm1Amc> PMID:24091014
- Tbx6 (T-box 6): Tbx6<rv>/Tbx6<rv> PMID:4073528
- Smad5 (SMAD family member 5): Smad5<tm1Zuk>/Smad5<tm1Zuk> PMID:10079226
- Ovol2 (ovo like zinc finger 2): Ovol2<tm1Xdai>/Ovol2<tm1Xdai> PMID:16423343
- Mcm4 (minichromosome maintenance complex component 4): Mcm4<chaos3>/Mcm4<Gt(RRE056)Byg> PMID:17143284
- Nodal (nodal growth differentiation factor): Nodal<tm1Mku>/Nodal<tm1.1Mku> PMID:11311163; Nodal<tm1Hmd>/Nodal<tm1Hmd> PMID:12654299
- Mapk7 (mitogen-activated protein kinase 7): Mapk7<tm1Jsca>/Mapk7<tm1Jsca> PMID:14675480
- cy (crinkly tail): cy/cy PMID:536693
- Rspo2 (R-spondin 2): Rspo2<tm1Nuv>/Rspo2<tm1Nuv> PMID:21237142
- Trim28 (tripartite motif-containing 28): Trim28<chatwo>/Trim28<chatwo> PMID:22110054
- Ehf (ets homologous factor): Ehf<em1Zfa>/Ehf<em1Zfa> PMID:30224759
- Nckap1 (NCK-associated protein 1): Nckap1<Gt(XE068)Byg>/Nckap1<Gt(XE068)Byg> PMID:16831833; Nckap1<Gt(XE133)Byg>/Nckap1<Gt(XE133)Byg> PMID:16831833
- Sinhcaf (SIN3-HDAC complex associated factor): Sinhcaf<tm1.2Hmd>/Sinhcaf<tm1.2Hmd> PMID:30070635; Sinhcaf<tm1Hmd>/Sinhcaf<tm1Hmd> PMID:30070635
- Gata6os (GATA binding protein 6, opposite strand): Gata6os<em2Zfa>/Gata6os<em2Zfa> PMID:30224759; Gata6os<em4Zfa>/Gata6os<em4Zfa> PMID:30224759
- Cdkn1c (cyclin dependent kinase inhibitor 1C): Cdkn1c<tm1Bbd>/Cdkn1c<tm1Bbd> PMID:9136926
- Zfp568 (zinc finger protein 568): Zfp568<chato>/Zfp568<chato> PMID:18701545

Further genes annotated to more specific terms (55):
Nkx2-1, Col19a1, Foxf1, Cplane1, Psph, Gli2, Epb41l5, lec, Mixl1, Dnah5, Shh, Efnb2, Prkar1a, Dact1, Fgf10, Tcf7l1, Nr6a1, Twsg1, Trp63, Ror2, Nog, Slit2, Smad2, Otx2, Pex5,
Lgr4, Sox17, Wnt3a, Foxl1, Apc, Pxn, Pcsk6, Pdx1, Runx1t1, Nkx2-3, Gdf11, Ldb1, Ptk2, Tlr4, Furin, Ercc5, Pgap1, Irf6, Foxa2, Bmp4, Igf2bp1, Cep135, Vcl, Ednrb, Sall4,
Rdh10, Setd5, Hgs, Gata4, Nsun2
